Organism: Escherichia coli K-12
Source: Gene Ontology annotations
Aspect: molecular function
Evidence codes: IEA electronic annotation

Genes annotated directly (1):
- ilvE (branched-chain-amino-acid aminotransferase): enables, IEA

GO term: L-isoleucine:2-oxoglutarate transaminase activity
Catalysis of the reaction: L-isoleucine + 2-oxoglutarate = (S)-3-methyl-2-oxopentanoate + L-glutamate.
Identifier: GO:0052656
Synonyms: L-isoleucine aminotransferase activity; L-isoleucine-2-oxoglutarate transaminase activity
Parent terms: is a branched-chain-amino-acid:2-oxoglutarate transaminase activity
